phosphopantothenoylcysteine decarboxylase activity
Dictyostelium discoideum, Gene Ontology annotations

Catalysis of the reaction: N-[(R)-4-phosphonatopantothenoyl]-L-cysteinate + H+ = CO2 + pantetheine 4'-phosphate.

Identifier: GO:0004633
Parent terms: is a carboxy-lyase activity
Aspect: molecular function
Evidence codes: IBA biological aspect of ancestor; IEA electronic annotation; ISS sequence or structural similarity

Genes annotated directly (2):
- ppcdc (phosphopantothenoylcysteine decarboxylase): enables, IEA; ISS; IBA
- DDB_G0289551 (hypothetical protein): enables, IBA
